# regulation of cell projection organization

Organism: Homo sapiens
Source: Harmonizome dataset GO Biological Process Annotations 2025
Set type: biological process
Association: gene-biological process associations from curated gene annotations
Measurement: association by literature curation

Any process that modulates the frequency, rate or extent of a process involved in the formation, arrangement of constituent parts, or disassembly of cell projections. (Gene Ontology, GO_0031344)

Genes (15):
LRRK2, MFSD2A, MACF1, PROM2, SEMA4D, TREM2, CIMAP3, ARAP1, FAM110C, NTNG2, MYO9A, CCL19, ERMN, MOV10, SPRY2

Link: http://amigo.geneontology.org/amigo/term/GO:0031344
